Gene set: inflammatory abnormality of the eye
Species: Homo sapiens
Database: Harmonizome dataset HPO Gene-Disease Associations
Description: Inflammation of the eye, parts of the eye or the periorbital region. (Human Phenotype Ontology, HP_0100533)
Link: http://compbio.charite.de/hpoweb/showterm?id=HP:0100533
Set type: phenotype
Association: gene-phenotype associations by mapping disease genes to disease phenotypes
Measurement: association by data aggregation

Genes (123):
BLNK, TAT, IL10, TNFRSF1A, IKBKG, LRRC8A, TERC, WIPF1, CD247, ANKRD55, PLCD1, IL23R, NIPAL4, TCF3, NOD2, PNPLA1, PIK3R1, TLR4, NIPBL, NHP2, SMC3, APOE, IGHM, FGFR3, RAG2,
TBX4, HLA-DPB1, IL12RB2, FOXP1, GJB2, FOXC2, CAPN5, WAS, IGLL1, PRTN3, NTRK1, ERF, ST14, AIRE, LRBA, XPC, ERCC6, ERCC2, RAD21, MALT1, GJB6, ADAM17, PAX6, CTC1, C4A,
BTD, ICOS, NLRP3, IL2RA, TBX2, SLC29A3, PKP1, FAS, FGF10, USB1, PLG, NCF2, ALDH3A2, CERS3, TP63, IL12B, DDB2, CYBA, DNASE1L3, TINF2, ATOH7, NCF4, XPA, BIRC3, DKC1,
RPS6KA3, SAT1, RTEL1, WNT10A, MMP1, CYBB, PLEC, ALOXE3, CTLA4, TGM1, LPIN2, SLC39A4, NCF1, STAT4, ALOX12B, PSMB8, MEFV, LBR, HLA-B, COL7A1, IL2RB, WRAP53, FGFR2, HDAC8, ABCA12,
POLH, TYK2, NOP10, HLCS, RAG1, SMC1A, TNFRSF13B, TRAF3IP2, CD79A, CD79B, CD19, PTPN2, MBTPS2, BTK, TERT, SAMD9, TNXB, DRD5, FERMT1, MLX, VSX1, PTPN22, UROS
